neuroblast NB4-2
Drosophila melanogaster, FlyBase phenotype annotations (phenotypic class, or the anatomical structure affected)

Neuroblast that delaminates at S2 in the intermediate column and, in thoracic and abdominal segments, produces the RP2 motorneuron, which innervates muscles 2, 9 and 11, and the cousin of RP2 motorneuron (CoR), which innervates muscles 26, 27 and 29 (Schmid et al., 1999; Birkholz et al., 2013). It also generates around 19 interneurons (Schmid et al., 1999). In the embryo, one of these cells can be found in each hemisegment from S1-A9 (Birkholz et al., 2013; Urbach et al., 2016). In the larva, it resumes proliferation in all thoracic segments (Lacin and Truman, 2016). The neurons that develop from this neuroblast after larval hatching form postembryonic lineage 13 (Lacin and Truman, 2016).

Identifier: FBbt:00001389
Synonyms: lineage 13 neuroblast; lineage NB4-2 neuroblast; NB 13; neuroblast 13; neuroblast NB4-2
Parent terms: is a stage 2 neuroblast; is a segmentally-repeated neuroblast

Genes whose perturbation gives this phenotype (13):
- brk (brinker): brk<E427> PMID:10727857
- CycE (Cyclin E): CycE<hs.II> (ectopic) PMID:14973280
- Egfr (Epidermal growth factor receptor): Egfr<f2> PMID:9693133
- gsb (gooseberry): gsb<525> PMID:9247329
- hkb (huckebein): hkb<hs.PB> PMID:7576648; hkb<1> PMID:7576648
- insc (inscuteable): insc<22> (somatic clone) PMID:19782677; insc<22> PMID:12101099
- N (Notch): N<55e11> (somatic clone) PMID:19782677
- pdm2 (POU domain protein 2): pdm2<hs.P> PMID:14973280
- ptc (patched): ptc<9> PMID:9247329; ptc<H84> PMID:8787765; ptc<unspecified> PMID:15754211
- slp1 (sloppy paired 1): slp1<hs.PC> (ectopic) PMID:10631185
- slp2 (sloppy paired 2): slp2<hs.PC> (ectopic) PMID:10631185
- SoxN (SoxNeuro): SoxN<GA1192> PMID:12183372
- wg (wingless): wg<l-17> PMID:10631185; wg<l-17> PMID:9247329; wg<l-8> PMID:10631185; 1 more
